# congenital fibrosis of the extraocular muscles 3A

Organism: Rattus norvegicus
Source: Alliance of Genome Resources disease annotations
Evidence codes: IEA electronic annotation

A congenital fibrosis of the extraocular muscles that is characterized by a variable phenotype where individuals may not have bilateral involvement, may be able to raise the eyes above midline, or may not have blepharoptosis and that has material basis in heterozygous mutation in the TUBB3 gene on chromosome 16q24.

Associated genes (1):
- Tubb3 (tubulin, beta 3 class III): implicated via orthology, IEA based on TUBB3 (Hsa)

Identifier: DOID:0081017
Synonyms: CFEOM3A; congenital fibrosis of extraocular muscles 3A, with or without extraocular involvement; FEOM3 LOCUS
Parent terms: is a autosomal dominant disease; is a congenital fibrosis of the extraocular muscles; is a Hereditary Eye Diseases
